microRNA set: mesenchymal cell apoptotic process involved in nephron morphogenesis (GO:1901145)
Species: Rattus norvegicus
Database: miEAA, GO Annotations indirect mature

microRNAs (1):
- rno-miR-30b-5p
